Gene list: TG(22:0/20:2n6/22:5(4Z,7Z,10Z,13Z,16Z))
Species: Homo sapiens
Database: Harmonizome dataset HMDB Metabolites of Enzymes
Link: http://www.hmdb.ca/metabolites/HMDB46698
Set type: metabolite
Association: protein-metabolite associations by manual literature curation
Measurement: association by literature curation

Genes (34):
APOA1, APOA4, APOA5, APOB, APOC3, APOE, CD36, CEL, CES1, CETP, CPT1A, CPT1B, CPT2, DGAT1, DGAT2, LIPA, LIPC, LIPE, LIPF, LIPG, LPL, MGLL, MOGAT1, MOGAT2, MOGAT3,
MTTP, P4HB, PLB1, PNLIP, PNLIPRP1, PNLIPRP2, PNPLA3, PNPLA4, SLC27A1
